Organism: Gallus gallus
Source: Gene Ontology annotations
Aspect: molecular function
Evidence codes: IBA biological aspect of ancestor; IEA electronic annotation

Genes annotated directly (3):
- SENP1 (SUMO specific peptidase 1): enables, IBA; IEA
- USPL1 (ubiquitin specific peptidase like 1): enables, IEA
- SENP2 (SUMO specific peptidase 2): enables, IBA; IEA

GO term: deSUMOylase activity
An thiol-dependent isopeptidase activity that cleaves SUMO from a target protein to which it is conjugated.
Identifier: GO:0016929
Synonyms: SUMO-specific isopeptidase activity; SUMO-specific protease activity
Parent terms: is a cysteine-type peptidase activity; is a ubiquitin-like protein peptidase activity
